Organism: Sus scrofa
Source: Gene Ontology annotations
Aspect: biological process
Evidence codes: IEA electronic annotation

Genes annotated directly: involved in, IEA (5):
- FOXH1 (forkhead box H1)
- HES1 (hes family bHLH transcription factor 1)
- JAG1 (jagged canonical Notch ligand 1)
- PDGFRB (platelet derived growth factor receptor beta)
- TFAP2B (transcription factor AP-2 beta)

Further genes annotated to more specific terms (7):
PROX1, HEY2, SOX4, DLL4, MYLK, ENG, EFEMP2

GO term: aorta morphogenesis
The process in which the anatomical structures of an aorta are generated and organized. An aorta is an artery that carries blood from the heart to other parts of the body.
Identifier: GO:0035909
Parent terms: is a artery morphogenesis; part of aorta development
Child terms with annotated genes: ascending aorta morphogenesis (3); dorsal aorta morphogenesis (3); aorta smooth muscle tissue morphogenesis (3)
